Phenotype: resistance to chemicals: increased (etoposide)
Species: Saccharomyces cerevisiae S288C
Database: Saccharomyces Genome Database phenotype annotations
Parent terms: is a resistance to chemicals: increased

Genes whose perturbation gives this phenotype (1):
- TOP2 (DNA topoisomerase 2): conditional, classical genetics PMID:8395511; reduction of function, classical genetics, exhibits elevated resistance to etoposide compared to wt; similar results with CP-115,953 PMID:9786915; reduction of function, classical genetics PMID:18723844
